Parenti-Mignot Neurodevelopmental Syndrome
Rattus norvegicus, Rat Genome Database disease ontology annotations

An autosomal dominant neurodevelopmental disorder frequently characterized by impaired intellectual development, speech delay, motor delay, behavioral problems, and epilepsy. Caused by heterozygous mutation in the CHD5 gene on chromosome 1p36.

Identifier: DOID:9003182
Synonyms: CHD5-related condition; PMNDS
Parent terms: is a Neurodevelopmental Disorders; is a Psychomotor Disorders
Evidence codes: ISO sequence orthology

Genes annotated directly (1):
- Chd5 (chromodomain helicase DNA binding protein 5): ISO from OMIM; ISO from ClinVar PMID:25741868
